# MicroRNAs in Cardiomyocyte Hypertrophy

Organism: Mus musculus
Source: miEAA, miRPathDB WikiPathways mature

microRNAs (15):
mmu-miR-1258-5p, mmu-miR-125b-5p, mmu-miR-133a-3p, mmu-miR-155-5p, mmu-miR-183-5p, mmu-miR-1a-3p, mmu-miR-203-5p, mmu-miR-29b-2-5p, mmu-miR-3090-5p, mmu-miR-346-3p, mmu-miR-5626-3p, mmu-miR-6998-3p, mmu-miR-7018-5p, mmu-miR-7025-5p, mmu-miR-7220-5p
